Kinase: SRPK2 (SRSF protein kinase 2)
Organism: Homo sapiens
Source: KEA3, HIPPIE library
Content: binding partners from HIPPIE

Interacting proteins (452):
CRTC1, ASL, MYO18B, C1orf174, MIB2, PALLD, PCF11, LMNA, EPS8L1, CARD11, SRPK1, NADK, RBM23, EPB41L4B, SGPL1, RBBP6, SDK2, DOCK3, ACTB, CLDN19, EIF4A3, SRSF1, EIF4G1, APEX1, PHF6,
NTHL1, EIF4B, INO80B, SRSF3, DROSHA, FXR2, TIPE2, PPM1G, U2AF2, YTHDC2, NGDN, CAPS2, ZMYM4, MCOLN3, JUN, RPL22, FOXN3, PARP12, RPL41, ANK3, ENOX2, MARCHF10, YPEL2, CLK3, MRPS6,
CALCOCO1, CASK, PLEKHA5, CPSF7, KRT78, THRAP3, LRRC52, HNRNPA3, ADPRH, RSRC1, ZCCHC17, NUDT21, NOLC1, DNAH9, CLK1, AMMECR1L, MACO1, CHEK2, LUC7L, RIT1, HMGN2, BUD13, SNRNP35, HNRNPL, FOXQ1,
EPM2A, MRPS11, CDC42EP4, HNRNPM, DCAF10, U2AF1, CHRNA5, DDX46, EIF1AY, SLC75A1, SRSF8, TNS3, DDX6, MYLIP, RTF1, STON1, ACTG1, HBS1L, NXF1, POLDIP3, MAP4, SLC13A2, CBLN4, RRM2B, DIDO1,
MIPOL1, DGCR8, NOP2, RIPK3, NGLY1, RBM39, DDX50, YWHAB, ALPL, MDC1, ZRANB2, NPM2, DDX21, EGLN2, CDK12, RXFP1, SRXN1, LMO7, HERC3, CCM2, ZDHHC5, TRA2A, PRKAA1, PTPN22, ECT2,
ARHGAP12, HNRNPC, KIF11, PPHLN1, AKT1, OR5A1, PRPF38B, ISLR, MACF1, PABPC1P2, ANKRD35, NCK2, CAMSAP1, BCL9L, HMGXB4, LBR, TMPO, IRS2, EED, ESR2, AHCYL1, PKD1L2, IFIT5, TPD52, MDK,
GABARAP, NUCLEOLIN, TNIP2, SPEN, MAB21L2, LUC7L3, VAC14, CLASP2, SEC16B, FAM90A1, CDK7, SPDEF, TCOF1, SRSF6, XRCC5, RRP1, PELI1, RRP1B, F5, LRRC34, SYCP2, TMEM14A, HIVEP1, UPF3B, HIRIP3,
ACIN1, JMJD1C, PSMA3, VRK1, WDR70, YBX1, UBE2E2, SELENOS, KANK2, NSMCE4A, HMGA1, MAGEB1, ESR1, RBM15B, GSE1, SNRNP27, RABEP1, PPIA, HNRNPA1, CARHSP1, SCAF1, FOXL2, SRI, GBF1, SIPA1L3,
EPS8L3, KHDRBS1, RBM19, HOMER3, GLRA4, CLU, MAP7D1, ARPC1B, CAND1, CLIC5, RNF4, BARD1, TDP2, SRSF5, APP, RIT2, MAPKAPK5, GXYLT2, SNRPA, WDR5, TRIP12, BMP4, AURKA, MAPRE1, TRA2B,
LZTS2, ENSA, CSAG1, SAFB, TXN, MYO1E, ARL6IP4, SLFN5, PCBP1, SEC23B, RPL39L, SRSF12, CLK2, DHX15, AKAP13, RPL34, TTN, PRP4K, SLAIN2, RPS26, MTCL1, DNAH6, SRSF2, ADAMTS18, TJP2,
BAIAP2, CHUK, RASGRF1, EPB41L1, OBI1, GSK3A, OCEL1, CHD2, PDE7B, SNIP1, RPL37, EPB41L4A, CTNNBL1, CUL3, CDK13, ZNF529, EFTUD2, GTF2E1, TNFRSF10C, MPP3, APOBEC3C, GHR, TUBA1B, LRRN4CL, BAZ1A,
MAP2K3, ALDOA, SERF1A, KCNN2, PRPF40A, CACNG2, ZC3H18, CLASRP, RNPS1, ERBB3, PNISR, RPL13, ALKBH3, SDR42E1, PPIL1, H2BC12, DNAJB7, ARSG, ATP5PB, TAF7L, NXT2, FIP1L1, ERCC3, UBD, ZNF140,
BAG3, GTPBP4, ZNF616, NKAP, HNRNPK, RSRC2, C4orf46, S100A4, DRAP1, RBMX, TRUB1, GGCX, DAW1, GCC2, PDCL3, SRSF11, BMI1, LCE3D, SRRM2, PABPC1, PAK4, PTBP1, ANKFY1, NELFE, LUZP4,
DDX3X, ZNF234, SRRM1, WDR24, MAP3K20, ZRSR2, SNRNP70, AP1M1, MAP7, HNRNPH2, NTRK1, DHX8, PRRC2B, NUP50, FBXO24, C1orf35, GABARAPL1, YPEL3, DBF4B, CCDC28A, MYCBP2, NSG1, ZNF593, EVI5L, TRIM41,
SRPK2, ZMAT4, HECTD1, SART1, ALMS1, YRDC, LUC7L2, PNN, CLCNKA, LMNB1, MAGOH, PYHIN1, CCDC97, HTATSF1, DDX39A, CCDC88B, CHD1L, OTOF, HMGN3, PRPF38A, NAGK, FOXK2, PSMD13, ELP6, MAPK3,
TLE5, PRRC2C, RWDD2B, RBM15, VSTM2L, BCAR1, CHERP, ARRB2, PPP1R13L, MKI67, SNRPB, SLTM, DRG1, SRC, CBX5, SLC17A6, ADAP1, SUPT16H, CHTOP, MAST2, FCHO1, FMNL1, PHLDB1, SRSF7, FGF12,
FAM43A, POLB, KRAS, SRSF10, BCLAF1, LDHC, MZT2B, NOP16, ZFHX4, MMP23B, CPSF6, GNGT2, SNRPD1, ZC3H13, TMPRSS11A, UBR4, SBK1, FAM76B, ZNF592, ARK2N, VAV2, SERPING1, SMCHD1, RSL1D1, SRSF9,
ARGLU1, ZFP91, SREK1, MATR3, MAP1S, SNRPC, CLASP1, RPLP2, CD53, USP39, CCDC86, ARFGEF3, TMSB10, SNURF, EIF3A, NSRP1, SON, ABL1, ELAVL3, TRIM25, FGFR3, BRD3, RBM8A, TOP1, C16orf78,
LCA5, ERN1
